Phenotype: normal growth on chloramphenicol
Species: Schizosaccharomyces pombe
Database: PomBase single-locus phenotype annotations
Description: A phenotype in which vegetative cell population growth is normal (i.e. indistinguishable from wild type) in a medium containing chloramphenicol.
Identifier: FYPO:0001439
Synonyms: normal cell population growth in presence of chloramphenicol; normal cell population growth on chloramphenicol; normal vegetative cell population growth on chloramphenicol
Parent terms: is a normal vegetative cell population growth

Genes whose perturbation gives this phenotype (1):
- pma1 (P3-type proton ATPase Pma1): pma1-1 (amino_acid_mutation, Not assayed or wild type, cell growth assay) PMID:2832071
